# HIVEP3 (HIVEP zinc finger 3)

Organism: Homo sapiens
Source: ChEA3 tissue library, adipose
Content: genes co-expressed with the factor in samples of this tissue

Co-expressed genes (300):
PDZD7, TTLL5, WDR31, HINFP, SLC3A1, MOGAT3, TNFRSF13C, EYA1, KAT7, HEPACAM, RP11-229P13.2, LRRC69, NUDT6, ZNF70, GDPGP1, SENP2, SRCIN1, BTBD7P1, CYP1A2, CDH7, PRRG3, MARVELD3, KLLN, SKIDA1, PARD6B,
CEP41, ZNF527, GINS4, GPR157, RIC3, SHOX, AFMID, ATP1B2, ZBTB20, SLC15A1, SPATA17, ANKS1B, ZNF570, RP5-994D16.11, TTC7B, NPFFR1, RIPPLY3, PXMP4, AC000367.1, COMMD4, OSBPL6, DNMT3A, PLCE1, TOX4, PPARA,
ONECUT2, ARID3A, LRRC4C, LLNLF-187D8.1, ASB15, RPS6KA6, FAM234B, RAD51C, RND2, APOBEC3D, RP11-617J18.1, PIAS2, RPS2P45, CTSLP2, CDIN1, MYO3B, CNDP1, CTD-2369P2.10, KCNMB1, ADH6, TRIM72, ZNF578, SYT12, KIAA1210, RP11-480O10.2,
AMER3, SYT14, TRIM41, RAD54L2, ZSWIM1, AC073055.2, RP11-38O23.4, PCDHB9, RP11-93O17.2, MMS22L, RP11-350G24.2, RP11-334E6.2, CELF4, ZNF66, MS4A10, RP11-473P24.2, CPEB1, RP4-569D19.5, SAG, PCNX2, FAM110B, PAK3, SLITRK5, ZNF100, RP11-503N18.5,
ZNF414, PITX1, CNR2, SFI1, ERCC4, ZNF284, HMGN1P14, RUNX3, PLEKHA3, PCDHB1, RP11-628J14.1, NPAS3, FAM110D, CCNI2, MYO9A, ZNF268, ZBTB8B, RAD52, GJD2, IL5RA, PGBD4, RPS3AP46, MYO15A, UBTFL9, PDZD8,
SRGAP1, STRIP2, GABBR2, TIMM50, NHLRC2, NCALD, OCLN, GPR35, ASAP1, LIPH, CNKSR2, PAX1, SPATA4, INTS6, ZNF652, PRRT2, EPPK1, GRM3, SDC3, ST7L, PDGFA, VRK3, EFCAB11, NT5DC3, RBM41,
TNRC6B, SLC17A8, HNF1B, SLC35F1, RP11-43P5.1, TMPRSS3, AC091493.1, ALG14, SLC25A45, AHDC1, CD47, STK31, PAX5, PRLHR, PPIAL4G, BMPR1B, CACNG2, FGF18, USP49, GPR85, PIGR, CFAP157, ANK3, SLC41A2, U2AF1L4,
COA6, METTL2A, KXD1, CNNM2, GCNT4, EEF1A1P14, SYT5, MIMS1, ZNF280B, BCDIN3D, KCNJ3, DPF3, CELF5, SNX27, PCSK6, APOOL, HAUS5, CPNE5, SUZ12P1, PCDHA5, MMACHC, CTD-2062F14.2, LDB3, RPGRIP1, CAMK2B,
MYOG, EMX2, MPZL3, ZNF286B, PIGX, TBR1, LRRC37A, ZNF506, SCIN, CCR4, SHISA2, PUS1, BTBD9, ZNF26, MIR1915HG, DCLRE1C, TBC1D7, PPIL6, SHROOM1, GPATCH2, EGLN3, GBP1P1, ZC3H4, ACSF3, ELAVL3,
ZNF333, IBA57, CDKL1, TIAL1, CDC42SE1, PTGIR, RSRC1, RP11-217O12.1, CSMD1, PPM1N, SYCP3, SCN3B, SCYL3, CYCSP35, RP11-113I24.1, ZNF688, KCNJ2, TFAP2C, PTCH1, LANCL3, KPNB1, CACNA1A, SLX4IP, SNX22, SAMD12,
KICS2, SLC26A4, ZNF546, C16orf54, TRIM59, SLC60A2P1, DNASE1, PRKN, WNT3, KSR2, LIPG, GAREM1, SNRPD1, PCDHGA10, GRIN2A, KCNMB4, NTNG1, AL513523.1, AL513523.2, SRSF6, HACE1, MIR9-1HG, MAFF, SCUBE1, FGF8,
B3GAT2, RBM23, MEMO1, RNASEH2B, ZNF836, ACSL6, ADNP, CHST5, KCNJ15, GRIN2B, SNAPC3, SLC30A7, P2RX4, MRPS23, FOXL2NB, RALYL, TRIM38, RP11-44M6.3, REX1BD, AC073065.3, FBXO48, TMEM41A, GEMIN6, ADRB1, TBX5
